Relations of Homo sapiens FXYD1 in curated interaction databases, through Pathway Commons

FXYD1 interacts with ATP1A1 (IntAct/BioGRID/HPRD) [PMID 14597563, 21228272]; ATP1B1 (IntAct/BioGRID/HPRD) [PMID 14597563, 21228272]; ATP6V1D (IntAct/BioGRID) [PMID 28514442, 33961781]; DMPK (HPRD) [PMID 10811636]; FAM204A (IntAct/BioGRID) [PMID 28514442]; GCHFR (IntAct/BioGRID) [PMID 28514442, 33961781]; GOPC (IntAct/BioGRID) [PMID 28514442, 33961781]; NDRG1 (IntAct/BioGRID) [PMID 28514442, 33961781]; NDRG3 (IntAct/BioGRID) [PMID 28514442, 33961781]; NDRG4 (IntAct/BioGRID) [PMID 28514442, 33961781]; PAM (HPRD) [PMID 18052119]; PLPP1 (HPRD) [PMID 10087003]; POLE4 (IntAct/BioGRID) [PMID 28514442]; PPP1CA (HPRD) [PMID 10087003]; PRKACA (HPRD) [PMID 14597563]; PRTFDC1 (IntAct/BioGRID) [PMID 28514442, 33961781]; SLC8A1 (BioGRID) [PMID 27247424]; SPINK4 (BioGRID) [PMID 33961781]; THNSL1 (IntAct/BioGRID) [PMID 28514442, 33961781]; YWHAQ (BioGRID) [PMID 14597563].
FXYD1 is in a complex with ATP1A1 (IntAct) [PMID 14681455, 18075585, 19542013, 21228272, 25772291, 36926029]; ATP1B1 (IntAct) [PMID 14681455, 18075585, 19542013, 21228272, 25772291, 36926029].